# response to stilbenoid

Organism: Homo sapiens
Source: Gene Ontology annotations
Aspect: biological process
Evidence codes: IEA electronic annotation

Any process that results in a change in state or activity of a cell or an organism (in terms of movement, secretion, enzyme production, gene expression, etc.) as a result of exposure to a stilbenoid. Stilbenoids are secondary products of heartwood formation in trees that can act as phytoalexins. Stilbenoids are hydroxylated derivatives of stilbene. They belong to the family of phenylpropanoids and share most of their biosynthesis pathway with chalcones.

Genes annotated directly: involved in, IEA (5):
APOA4, CD36, CIDEA, IDI1, USP18

Further genes annotated to more specific terms (4):
G6PC1, MIR21, SRD5A1, TNF

Identifier: GO:0035634
Parent terms: is a response to chemical
Child terms with annotated genes: response to resveratrol (4)
